Organism: Xenopus laevis
Source: Alliance of Genome Resources disease annotations
Evidence codes: IEA electronic annotation

Associated genes (1):
- gnptg.L: implicated via orthology, IEA based on GNPTG (Hsa)

Disease: mucolipidosis III gamma
A mucolipidosis that is characterized by short stature, skeletal abnormalities, cardiomegaly, and developmental delay and that has material basis in homozygous or compound heterozygous mutation in the GNPTG gene, which encodes the gamma subunit of N-acetylglucosamine-1-phosphotransferase, on chromosome 16p13.
Identifier: DOID:0080678
Synonyms: GNPTG-MUCOLIPIDOSIS; ML IIIC; ML III gamma; mucolipidosis IIIC; mucolipidosis III, complementation group C; mucolipidosis III, Iranian variant form
Parent terms: is a autosomal recessive disease; is a mucolipidosis; is a glycoproteinosis
